PMC2705999__F3
Homo sapiens, Harmonizome dataset PFOCR Pathway Figure Associations 2023

Castration-Adapted Prostate Cancer: Targeting Androgen Metabolic Pathways in Recurrent Disease (Pathway Figure Optical Character Recognition, )

Study: PMC2705999
Link: https://pfocr.wikipathways.org/figures/PMC2705999__F3.html
Set type: pathway

Genes (9):
HSD3B1, AKR1C1, UGT2B15, CYP17A1, AKR1C3, STS, UGT2B17, CYP11A1, CYP7B1
